Organism: Bacillus subtilis 168
Source: iModulonDB, dataset modulome
Method: independent component analysis of an RNA expression compendium
Expression variance explained: 0.70%

Member genes:
- ansZ (BSU_02690): L-asparaginase [Amino acid transport and metabolism]
- nasD (BSU_03300): assimilatory nitrite reductase (subunit) [Energy production and conversion]
- nasC (BSU_03310): nitrate reductase (catalytic subunit) [Energy production and conversion]
- nasB (BSU_03320): nitrate reductase (electron transfer subunit) [Energy production and conversion]
- nasA (BSU_03330): nitrate transporter [Inorganic ion transport and metabolism]
- tnrA (BSU_13310): transcription activator/ repressor ([SW|MerR family]) [Transcription]
- ykzB (BSU_13320): unknown [Function unknown]
- ykoL (BSU_13330): unknown [Function unknown]
- glnR (BSU_17450): transcription repressor ([SW|MerR family]) [Transcription]
- glnA (BSU_17460): glutamine synthetase, trigger enzyme [Amino acid transport and metabolism]
- yrbD (BSU_27810): sodium/proton-dependent alanine transporter
- pucH (BSU_32410): allantoinase [Nucleotide transport and metabolism]
- pucR (BSU_32420): transcriptional regulator of puc genes ([SW|PucR family]) [Secondary metabolite biosynthesis, transport, and catabolism]
- pucJ (BSU_32430): uric acid permease [Nucleotide transport and metabolism]
- pucK (BSU_32440): uric acid permease
- pucL (BSU_32450): uricase [Secondary metabolite biosynthesis, transport, and catabolism]
- pucM (BSU_32460): uricase [Function unknown]
- yuzJ (BSU_32469): unknown
- pucE (BSU_32470): xanthine dehydrogenase [Energy production and conversion]
- pucD (BSU_32480): xanthine dehydrogenase [Energy production and conversion]
- pucC (BSU_32490): xanthine dehydrogenase [Energy production and conversion]
- pucB (BSU_32500): xanthine dehydrogenase [Function unknown]
- pucA (BSU_32510): xanthine dehydrogenase [Post-translational modification, protein turnover, and chaperones]
- ywrD (BSU_36100): unknown
- pucI (BSU_36470): allantoin permease [Nucleotide transport and metabolism]
- nrgA (BSU_36510): ammonium transporter [Inorganic ion transport and metabolism]
- nrgB (BSU_36520): nitrogen-regulated PII protein [Transcription]
- ureC (BSU_36640): urease (alpha subunit) [Amino acid transport and metabolism]
- ureA (BSU_36660): urease (gamma subunit) [Amino acid transport and metabolism]
- ywzE (BSU_36668): unknown
- ywzF (BSU_36669): unknown
- yyzB (BSU_40460): unknown

iModulon: TnrA-2 iModulon
Regulator: TnrA
Category: AA/Nucleotide Metabolism
Overlap with the known regulon: precision 66%, recall 25%
